Organism: Homo sapiens
Source: ChEA3 tissue library, muscle
Content: genes co-expressed with the factor in samples of this tissue

Co-expressed genes (300):
ZNF546, ETFBKMT, THAP6, ZNF44, DPH6, DRC8, BKGD, TPD52L1, ASPA, UBXN2A, ZNF280D, CLK4, N4BP2L2, GPR155, ZNF835, ZNF566, ZNF791, PTCD2, GABPB2, ZNF383, PXMP4, ZCCHC8, ZNF527, RPS6KA5, KANSL1L,
KLHDC1, AP4S1, ARL17B, CCDC91, PIAS2, SPRYD4, ZBTB25, ZNF250, AMN1, FGGY, BCLAF3, DBT, TAF8, FAM227B, USP15, GPLD1, MTPAP, ZNF181, ABCC9, PUS10, ACSL6, ZNF774, GADL1, CARF, HEMK2,
TCEANC, ZNF585A, TRIM13, MTO1, CTD-2206N4.4, AC024560.3, TRIM73, ANKAR, SV2B, CASP10, GIN1, ZNF680, CRBN, AC074141.3, RPS6KL1, CDKL3, CNOT4, SLC25A16, ZNF506, AKR1B15, ZNF248, ZC3H12D, CARD8, RP11-231P20.2, HSPBAP1,
LRRC28, ZFP14, FUT1, PTGR2, SAR1B, TMEM182, PCMTD1, DGKG, ZNF875, NUDT13, CATSPER2, DNAJC24, RAB21, DMAC2L, COA1, AL354822.1, RP11-1023L17.1, PSMG4, EPC1, METTL15, ZNF568, SNX13, ZNF780B, MLANA, UPB1,
ZNF100, MPV17L, DLEU1, LINS1, ABHD1, IL15, C17orf75, RIC3, FMO5, ZC3H6, YAF2, RP11-9J18.1, ZNF429, AOPEP, MRRF, TMEM116, PCBD2, ZC3H8, TTC7B, MMAA, RP11-386I23.1, CLASP2, ICE2, TTC33, SFXN5,
SHPRH, ZNF844, RP11-568K15.1, GTF2IRD2B, BCAS3, ZNF790, KLF8, HYKK, ASB18, PDE6A, RASGRP3, ZNF843, ASCC1, NQO2, ZNF483, ST8SIA1, AP3B2, MIA2, TDRD6, TCEANC2, HERC2P9, SGK3, GRM6, FAM47E, MTFMT,
GPALPP1, GOLGA8N, DUSP19, FRA10AC1, ZNF493, ZNF264, RP11-15J10.8, TMEM192, RP11-111M22.2, AMY2B, TPK1, SMIM8, ZSCAN31, SPPL2A, TUBD1, KCNB1, TTC34, ZFP3, CFLAR, CAPS2, ACTR3B, EML6, GANC, GTF2IRD2, TMEM236,
FBXO48, FAM185A, CTD-2554C21.2, ZNF674, RSKR, TMC2, ZNF441, MIGA1, AK9, RP11-226E21.4, AC083899.1, ZNF564, WDR7, ICA1L, CARINH, NFIA, HINFP, PTH2R, ZBTB44, ZNF440, LRRC37A3, ADRB2, CTD-2026D20.3, MAPKAPK5, LRP2BP,
MROH7, MPLKIP, ZNF776, ESR1, FERRY3, GTPBP10, NFX1, AC000367.1, B3GALNT2, LRIG2, ERVW-1, LYRM7, MBD5, YIPF6, ZNF445, PPM1A, ELF2, CDKAL1, TCF23, SLC14A2, LRCH3, TRIM52, NUDT6, ACADSB, TIGD1,
CYB5R5, IHO1, PDIK1L, LRTOMT, PPARGC1B, MBNL1, INO80C, SNX29P2, HYPK, N4BP2L1, OMA1, ZMAT1, ARHGEF33, PTPN4, FYB2, COL28A1, UTP11, ZNF347, TDRD3, MED9, ZNF891, ZNF225, TPRXL, ZNF585B, ZFAND4,
HFM1, RP11-484L7.2, HYCC2, C12orf60, SLMAP, CCDC66, DHODH, MKNK1, UBE3D, ZNF253, P2RX5-TAX1BP3, RNF125, RP11-455G16.1, ACOT11, MDM4, ZNF419, POU5F2, SLC52A1, DTWD2, ZNF33A, PCCA, PDE7A, KCNA2, SHE, AC110926.4,
ELMOD3, SLC25A45, PPARA, COX18, ZNF814, ZNF169, ZNF17, ZNF345, UBN2, RP11-307A17.2, KCNJ2, SYCP3, ZNF793, TOGARAM1, ANKLE1, ZNF26, RP11-58E21.1, CDH26, SLC35E3, RP11-124L9.2, PPP5D1P, PYGO1, RP11-124L9.1, MCF2L2, GOLGA2P5

Transcription factor: ZNF540 (zinc finger protein 540)
